Organism: Homo sapiens
Source: miEAA, miRTarBase mature

microRNAs (3):
- hsa-miR-155-5p
- hsa-miR-24-3p
- hsa-miR-382-5p

microRNA set: SERGEF
